Organism: Drosophila melanogaster
Source: FlyBase gene groups

Members (5):
- Chchd3 (Coiled-coil-helix-coiled-coil-helix domain containing 3)
- Mitofilin (mitofilin)
- CG41128 (uncharacterized protein)
- Mic26-27 (MICOS subunit 26/27)
- QIL1 (QIL1)

Gene group: Micos complex - mic10b variant (MICOS-C10B)
Identifier: FBgg0001943
Parent terms: subgroup of Mitochondrial contact site and cristae organizing system subunits (MICOS)
